Relations of Homo sapiens CASTOR2 in curated interaction databases, through Pathway Commons

CASTOR2 interacts with CASTOR1 (IntAct/BioGRID) [PMID 26186194, 26972053, 28514442, 33961781]; CCDC124 (BioGRID) [PMID 35831314]; DST (BioGRID) [PMID 35831314]; ERP44 (BioGRID) [PMID 35831314]; MIOS (IntAct/DIP/BioGRID) [PMID 26972053, 27487210]; OSGEP (BioGRID) [PMID 35831314]; PDCD5 (BioGRID) [PMID 35831314]; PLAAT4 (BioGRID) [PMID 33961781]; RXRA (BioGRID) [PMID 33961781]; SEC13 (BioGRID) [PMID 35831314]; SEH1L (BioGRID) [PMID 35831314]; TRAPPC9 (BioGRID) [PMID 35831314]; TRIM67 (BioGRID) [PMID 36215168]; WDR24 (IntAct/BioGRID) [PMID 26972053]; WDR59 (IntAct/BioGRID) [PMID 26972053].
CASTOR2 is in a complex with CASTOR1 (IntAct) [PMID 14681455, 26972053, 27487210].